intestinal epithelial cell development
Canis lupus familiaris, Gene Ontology annotations

The process whose specific outcome is the progression of a columnar/cuboidal epithelial cell of the intestine over time, from its formation to the mature structure.

Identifier: GO:0060576
Parent terms: is a columnar/cuboidal epithelial cell development; part of intestinal epithelial cell differentiation
Aspect: biological process
Evidence codes: IEA electronic annotation

Genes annotated directly (1):
- YAP1 (Yes1 associated transcriptional regulator): involved in, IEA
